Organism: Homo sapiens
Source: TransmiR v3, ChIP-seq

Level 1: binding at a predicted promoter (76):
- hsa-mir-12136
- hsa-mir-1285-2
- hsa-mir-1291
- hsa-mir-1294
- hsa-mir-1296
- hsa-mir-1302-3
- hsa-mir-132
- hsa-mir-15a
- hsa-mir-16-1
- hsa-mir-181a-2
- hsa-mir-181b-2
- hsa-mir-1843
- hsa-mir-1913
- hsa-mir-193b
- hsa-mir-196b
- hsa-mir-21
- hsa-mir-212
- hsa-mir-3127
- hsa-mir-3135a
- hsa-mir-3143
- hsa-mir-3145
- hsa-mir-3185
- hsa-mir-337
- hsa-mir-339
- hsa-mir-3529
- hsa-mir-3613
- hsa-mir-3646
- hsa-mir-3657
- hsa-mir-365a
- hsa-mir-3660
- hsa-mir-3675
- hsa-mir-3692
- hsa-mir-3908
- hsa-mir-3928
- hsa-mir-3940
- hsa-mir-4304
- hsa-mir-4427
- hsa-mir-4488
- hsa-mir-4491
- hsa-mir-4506
- hsa-mir-4511
- hsa-mir-4521
- hsa-mir-4530
- hsa-mir-4638
- hsa-mir-4706
- hsa-mir-4722
- hsa-mir-4727
- hsa-mir-4753
- hsa-mir-5002
- hsa-mir-5087
- hsa-mir-5687
- hsa-mir-6077
- hsa-mir-6083
- hsa-mir-6131
- hsa-mir-6132
- hsa-mir-615
- hsa-mir-626
- hsa-mir-665
- hsa-mir-671
- hsa-mir-6732
- hsa-mir-6737
- hsa-mir-6738
- hsa-mir-6741
- hsa-mir-6754
- hsa-mir-6756
- hsa-mir-6760
- hsa-mir-6761
- hsa-mir-6796
- hsa-mir-6800
- hsa-mir-6832
- hsa-mir-6842
- hsa-mir-6851
- hsa-mir-7855
- hsa-mir-8075
- hsa-mir-922
- hsa-mir-9898

Level 2: binding at a promoter supported by high-throughput data (50):
hsa-let-7i, hsa-mir-10b, hsa-mir-1236, hsa-mir-1243, hsa-mir-1322, hsa-mir-1469, hsa-mir-30c-1, hsa-mir-30e, hsa-mir-3130-2, hsa-mir-3157, hsa-mir-3177, hsa-mir-320a, hsa-mir-33a, hsa-mir-3677, hsa-mir-3912, hsa-mir-4296, hsa-mir-4315-1, hsa-mir-4315-2, hsa-mir-4434, hsa-mir-4512, hsa-mir-4653, hsa-mir-4665, hsa-mir-4779, hsa-mir-499a, hsa-mir-5009,
hsa-mir-5094, hsa-mir-548e, hsa-mir-5586, hsa-mir-588, hsa-mir-605, hsa-mir-6125, hsa-mir-6719, hsa-mir-6734, hsa-mir-6759, hsa-mir-6766, hsa-mir-6797, hsa-mir-6831, hsa-mir-6841, hsa-mir-6866, hsa-mir-6878, hsa-mir-6894, hsa-mir-6895, hsa-mir-7109, hsa-mir-7157, hsa-mir-761, hsa-mir-762, hsa-mir-8082, hsa-mir-935, hsa-mir-940, hsa-mir-942

Transcription factor: ZNF394 (zinc finger protein 394)
